Organism: Homo sapiens
Source: Probes & Drugs

Targets (4):
- AMPC: biochemical pActivity 5.9
- MAPT (microtubule associated protein tau): biochemical pActivity 4.6
- NLRP1 (NLR family pyrin domain containing 1): biochemical pActivity 4.44
- RORC (RAR related orphan receptor C): biochemical pActivity 5.9

Compound: WAY-626736
